Organism: Sus scrofa
Source: Gene Ontology annotations
Aspect: biological process
Evidence codes: IBA biological aspect of ancestor; IEA electronic annotation

Genes annotated directly (3):
- ABL1 (ABL proto-oncogene 1, non-receptor tyrosine kinase): involved in, IEA
- DOCK8 (dedicator of cytokinesis 8): involved in, IBA; IEA
- FLOT2 (flotillin 2): involved in, IEA

GO term: positive regulation of establishment of T cell polarity
Any process that activates or increases the frequency, rate or extent of establishment of T cell polarity.
Identifier: GO:1903905
Synonyms: positive regulation of establishment of T lymphocyte polarity; positive regulation of establishment of T-cell polarity; positive regulation of establishment of T-lymphocyte polarity; positive regulation of T cell polarization; positive regulation of T lymphocyte polarization; positive regulation of T-cell polarization
Parent terms: is a positive regulation of T cell activation; is a regulation of establishment of T cell polarity
Regulates: positively regulates establishment of T cell polarity
